Organism: Homo sapiens
Source: Enrichr library GWAS Catalog 2025
Set type: genes mapped to variants associated with a trait
Resource: https://www.ebi.ac.uk/gwas

Genes (409):
LYZ, ZNF516, LRRC34, PTGR1, SPATA31G1, NAP1L4, SIRPB1, RALGAPA1, VLDLR, BCL2A1, LPP, TMEM131L, SLC2A1, MS4A7, IFITM2, CDKN2A, RPL13A, TMCC2, KCNN4, POU2F2, CCDC69, TADA2B, CAPN3, MAST2, SLC22A3,
KALRN, MAP3K5, PLAG1, ATF7, ILRUN, RPAP2, FGD2, ARHGAP25, RAI1, SLC22A5, GLMN, TENT5A, THADA, SYK, PKIB, FOXO1, F2, DEFB135, HLA-C, FCGR3B, GCNT2, BPI, CCR3, CX3CR1, PRKAB1,
SLC41A1, ANKRD55, PRTFDC1, SCARB1, GCLC, SPTA1, TCF7L2, RUNX2, JAZF1, HOOK2, EIF5, DENND1C, UBE2L3, ALDOA, WBP1L, UBE2H, ANK1, EVI5, LPAR1, HBS1L, SPMIP7, ZNF799, TNFRSF13B, NFKBIE, PDGFC,
CSNK1G1, LMO2, ICAM1, ZYX, CNN2, CXCL12, TRPS1, CMKLR1, PLEKHA6, FCGR2B, EBF1, ADGRL4, TLN1, ARCN1, SSBP3, IKZF1, MLLT1, ATXN1, EEIG1, IPMK, FRAT2, ATRN, DMRTA1, DEFA1B, MARK3,
GC, ABO, MYB, PAK2, MECOM, ITPK1, FLT3, MARK4, DPP8, NSMCE2, EGF, ENG, EHD3, FXR2, VSTM4, GYPB, AKT3, ARHGAP15, KLRC3, POC1B, CYP8B1, GSTM1, DCAF12, LTA, TSPO,
OSER1, ARHGAP23, DEFB136, XPNPEP2, GGT5, DENND4A, LSP1, DOCK10, ZSCAN5A, RPN1, MEAK7, ELL, TNFRSF1A, ZBTB16, ACKR1, STAB2, PIK3CD, CES3, CD300LF, CCND3, CTDP1, MYBPC3, RBM47, KIF3B, CREB3L2,
MAPK4, GID8, CSF1R, ACOXL, ACVRL1, PILRB, PTPRA, COL4A2, ARK2N, NINJ2, NFIX, GRM4, TFDP2, C3, PTK2B, AHI1, IK, EFEMP2, LYL1, TRAF3, SSH2, DUSP14, PDGFRB, BBX, ERF,
SLC22A4, KDM4B, CXCR4, THEMIS2, SZT2, INPP5D, VMP1, NLRP12, TREML2, PRIM1, KCNJ15, PLVAP, MEF2D, S100A8, CRYBG2, TMEM255A, PNKD, ERG, DOK2, MS4A6E, VSIR, CCDC6, SMG6, SHC3, NF1,
TNNI3, LILRB3, AFF2, STIP1, ZFAND6, ST3GAL4, CSF1, FN1, PRKCE, ADCY5, ARID4B, BRI3, MS4A14, SH2B3, MICB, SAE1, HLA-DPB1, MAST1, GYPA, SELL, RASGRP4, MGAT4B, RIN3, GLIS3, RAB11A,
BAZ2B, BBC3, ITGA4, CASZ1, KLF6, MLXIPL, SPIDR, NKX2-3, VWA2, APOBEC3H, ZFAND2B, ETS1, RETREG2, XPO6, COL4A1, ATP2B4, DARS1, BCL2L11, IPO8, EGFR, FAM219B, RBPMS, MPO, GSDMD, GPR35,
PAN3, NCAPH, THRB, PROX2, SLC39A12, TUBD1, JAML, MYO16, SSBP4, ARHGAP9, ENSA, SPC25, DEFA4, ADO, RRP12, STXBP6, RREB1, SETD2, ARRDC2, DTHD1, PARVB, NOSTRIN, CTSW, IL27, DENND2B,
CDKAL1, LMNA, PREX1, ADGRF5, ZNF366, CCR2, VARS1, P2RY2, EIF4E3, AMZ1, PLEK, KDELR2, SDCBP, NCOR2, SELP, TMEM156, MXD4, NOS1AP, BCL2, GLG1, HLA-B, MRTFA, TNFRSF10B, MCL1, MBD5,
NPAT, S1PR4, SH2D3C, SERTAD2, CEBPE, TNFSF13B, RCBTB1, R3HDM2, PLEKHM1, PMAIP1, NRIP1, IL6R, GLYAT, SIGLEC5, KLRC2, ARVCF, TBC1D14, PBX4, FAM76B, CEBPD, GCNT1, HIVEP1, KSR1, MSI2, LTBR,
CTDSPL, LSM4, ARHGAP30, RUNX1, ADCY9, FGGY, CLEC4M, EMID1, CREB5, IRF8, BCL2L1, NHERF1, NENF, LCT, KLF5, GNA12, CABLES1, SELE, EHD4, KLHDC7B, TTLL12, PIK3AP1, AKAP13, LRRC8B, RASA2,
CDX2, PROK2, KLRC1, BAZ1A, MIER1, ANAPC10, PIEZO1, RAP1GAP2, FIRRM, ZBTB2, TNFSF14, HOXA3, TCF3, SCD5, ZYG11A, CD33, ABCG4, NOL4L, AP3D1, NCK1, ANKRD16, KIAA1614, CDH23, FLI1, TSPAN14,
EEFSEC, ZFPM2, BCL2L13, NAIF1, NLRC5, PLCB1, TRPC6, NFIC, IL17RA, FANCA, XPO1, RAB37, MATN1, KIF1B, GPBAR1, ATXN2, ACKR2, ARHGEF12, PLAGL1, MEI1, TGIF1, PRTN3, CDK6, CIITA, PLCE1,
INPP5B, WNK1, ZNF320, JADE2, HSPB9, TSPAN32, ZMIZ1, TENT5C, CABIN1

Gene list: MONOCYTE COUNT
